Neurodevelopmental Disorder with Structural Brain Anomalies and Dysmorphic Facies
Rattus norvegicus, Rat Genome Database disease ontology annotations

Identifier: DOID:9002267
Synonyms: NEDBAF; RAC3-RELATED CONDITION; RAC3-RELATED DISORDER
Parent terms: is a Facies; is a Neurodevelopmental Disorders
Evidence codes: ISO sequence orthology

Genes annotated directly (1):
- Rac3 (Rac family small GTPase 3): ISO from OMIM; ISO from ClinVar PMID:25741868
